Organism: Caenorhabditis elegans
Source: WormEnrichr library GO Biological Process AutoRIF Predicted zscore
Set type: genes predicted for the term from their co-expression with genes already linked to it

Genes (200):
abts-3, acy-2, aex-3, amt-3, apt-9, arcp-1, arrd-17, arrd-6, avr-14, bug-1, C03H5.6, C06E7.2, C26D10.6, C29H12.6, cab-1, cah-2, cah-6, cal-4, ccb-1, cdka-1, cest-19, cha-1, cho-1, ckr-2, clh-2,
clip-1, cmk-1, cpna-5, daf-37, dgk-1, dgk-3, dgk-5, DH11.5, dmsr-1, dmsr-8, dop-1, dop-2, dop-3, dop-5, drn-1, dyn-1, eat-4, egl-2, egl-21, exp-2, F10E7.9, F19C6.3, F20D6.8, F21D12.3, F25E5.16,
F28E10.1, F32B5.7, F54C9.7, F54E4.3, F54G2.1, flp-1, flp-9, fmil-1, frm-3, frm-8, frpr-9, gar-1, gar-2, gbb-1, gbb-2, glb-24, glb-25, glc-3, glr-5, gpa-7, gpcp-1, H01G02.3, H10E21.5, ida-1, ilcr-1,
inx-1, jip-1, jnk-1, K02F2.5, K05F1.6, kcnl-1, kcnl-3, kin-1, kvs-3, lgc-39, lgc-46, lgc-56, lgc-57, lgc-58, lge-1, lim-9, lron-14, M03C11.1, madd-4, marc-5, mec-1, mec-18, mfsd-6, mgl-3, mpz-1,
nca-2, ncx-4, nep-11, nep-21, nep-26, nhr-1, nlp-13, nlp-14, nlp-18, nlp-8, npr-16, npr-18, npr-2, npr-29, npr-3, npr-7, nrsn-1, nrx-1, nssp-60, nssp-70, pde-1, pde-3, pde-4, pdf-1, pdfr-1,
pghm-1, pitp-1, plc-1, pll-1, prhg-1, ptl-1, ptp-3, qui-1, rab-3, rbf-1, rga-6, rgs-6, rhgf-1, rimb-1, rpy-1, sad-1, sbt-1, seb-3, shk-1, shl-1, shw-1, sipa-1, sng-1, snn-1, snt-1,
snt-3, snt-4, sol-1, srsy-2, ssr-2, sto-2, sto-6, sue-1, sul-2, syd-1, T12A7.2, T28D6.5, tag-180, tbc-16, tbc-8, tom-1, tpa-1, tpan-1, trk-1, trp-2, twk-17, twk-43, tyra-3, ubc-17, unc-1,
unc-10, unc-103, unc-104, unc-13, unc-14, unc-17, unc-18, unc-2, unc-25, unc-36, unc-41, unc-43, unc-58, unc-7, unc-77, unc-79, unc-80, unc-9, VM106R.1, W05H12.1, Y54G2A.26, Y73F8A.5, ZC581.9, zig-5, ZK265.7

Set: regulation of neurotransmitter transport (GO:0051588)
